Cell type: Haematopoietic cell, Peritoneal fluid
Species: Homo sapiens
Database: CellMarker 2.0
Cell Ontology: CL:0000988
Papers: Mass cytometry analysis reveals a distinct immune environment in peritoneal fluid in endometriosis: a characterisation study. BMC medicine 2020 (PMID 31907005)
Tissue: Peritoneal fluid
Condition: normal

Marker genes (2):
- CD9 (CD9 molecule): experiment (PMID 31907005)
- PTPRC (protein tyrosine phosphatase receptor type C): reported as CD45; experiment (PMID 31907005)
